Relations of Homo sapiens PIP4P2 in MSigDB transcription factor motif sets, through Pathway Commons

PIP4P2 has its expression controlled by LEF1; TP53.